Transcription factor: FOXN1 (forkhead box N1)
Species: Homo sapiens
Database: ChEA3 tissue library, cervix
Content: genes co-expressed with the factor in samples of this tissue

Co-expressed genes (300):
TRIM29, CRYBG2, NIBAN2, ALS2CL, CLDN4, PLXNB3, ZFHX3, SEMA4B, AMN, SP6, JUP, S100A9, PKP3, EPS8L1, QSOX1, SOX21, CLDN3, MUC1, ALPK3, EPHX2, LGALS7B, PLEKHN1, AC011513.3, GRAP2, IGHV1OR15-4,
RP11-361C13.1, CTSD, MYH14, CEACAM5, TNFAIP2, DUOXA2, GRK2, STXBP2, SIGLEC1, RAPGEFL1, CAPN11, CAPN13, CASZ1, PPP6R1, NECTIN4, PGLYRP4, ZBTB7B, PGLYRP3, PIM1, ZNF185, HOXB1, RP11-1223D19.6, CH17-262H11.1, GIMAP1-GIMAP5, DUOXA1,
BUB1B-PAK6, HPCAL1, MKNK2, NHSL3, SLC2A1, SLC6A10P, CCR8, BAG6, CDCP1, C1QC, TMEM79, S1PR4, UNC93B1, LSR, ARHGAP23, SAMD4B, EPS8L2, CEACAM6, ANO9, LINC02694, H4C6, GRHL3, RP11-1223D19.5, ARHGAP1, SCAMP2,
PRSS22, PTK2B, KMT2B, OR2I1, ZBTB7C, ABTB1, SHKBP1, TRBV9, HLA-A, H3C11, DSG4, CDC42EP4, CEP170B, CYP4Z2P, CCDC120, IQCF2, VANGL2, EDAR, LRP10, ELF3, KRT16, ENO2, AC234582.1, PNCK, CALB2,
TMEM278, SLC6A8, ARHGAP27, DTX2P1, TOLLIP, PTK6, GNB2, DYRK1B, PTPRF, TRAJ34, UBA7, EPB41L1, ESAM, RP11-569G9.7, GIPC1, ITPKC, CDC42BPG, GNA11, LLNLF-173C4.2, PADI1, ARHGEF11, GRB7, GPSM3, ARHGEF10L, UPF1,
LYPD2, XAGE1A, PCP4L1, EEIG1, SLC8B1, BTBD2, PTP4A3, ARHGEF5, ADAM8, TMPRSS4, LLNLF-176F2.1, ALOX15B, IGKV4-1, PML, IZUMO4, BRPF3, VWA1, PPDPF, IGHV3-20, DUOX2, FBRS, RP11-706C16.13, RP4-669L17.8, ZNF395, TLX2,
RNPEPL1, PFKL, FUT3, VSIR, SEPTIN9, RPL38P4, ARHGEF34P, MYO15B, R3HDM4, HMGA1, MAP3K6, ARHGEF1, SCNN1D, AQP5, RP11-427P5.2, CEL, ST14, SLC26A9, RP11-460E7.8, NOTCH3, PKN1, RYR1, NBEAL2, ARHGAP45, TNK2,
SH3GL1, MEGF6, ARHGAP33, AC133141.1, MICALL2, RP11-1094M14.8, IGLV1-36, MOB2, TRBV4-3, IGHJ1, KRT10, DGKZ, H4C13, LASP1, CAPN14, TRIM8, MUC4, CAPG, MUC20, ZMIZ2, DTX2, C1QA, LCN2, ALG1L1P, CD82,
PRR12, PRRC2A, MYO3A, STAT6, CSK, NDRG1, PLIN3, TRBV19, SMTNL1, TGM1, ZNF672, RP11-402J7.2, SHISA5, DVL3, MINK1, RHBDF2, RUFY4, ZDHHC18, CH17-60O17.5, HLA-C, AGPAT2, RALGDS, CIDEB, RHOT1P2, RHCG,
RAVER1, IGLV3-9, GAPDHP54, TRAJ29, MOGAT2, IGLV2-18, CCDC187, PLEKHG5, PRKD2, AL513122.2, ALOX12B, SLC27A3, MED25, LMTK1, TP53I11, DUSP7, TTC22, EGLN3, LTB, PRSS50, ARHGAP4, AQP3, TRAJ22, LUZP6, SYDE1,
ZFAND3, PITPNM3, SNX33, MAP1S, SRMS, OAS3, SCAF1, SUSD4, NGB, IGKV1D-39, KPNA7, A2ML1, HK2, IGSF9, TAP2, TMEM164, TFE3, TRAJ40, SLCO2B1, PHC2, DMTN, ALDOA, EPN3, IKBKE, BOK,
TMCO4, IGFL1, CYP2S1, PLEKHA6, TNFRSF18, PTPRH, TMEM221, KIAA0319, AKT1, TAP1, STAB1, NCOR2, CCDC88C, UBASH3A, ELOA3P, IGHV1OR16-1, RP11-757F18.3, NR1D1, TSPAN8, RGL2, ZNF865, ILRUN, TRBV5-6, DOT1L, ARFGEF3
